Organism: Mus musculus
Source: Gene Ontology annotations
Aspect: molecular function
Evidence codes: IEA electronic annotation; ISO sequence orthology

Genes annotated directly (3):
- Msh2 (mutS homolog 2): contributes to, IEA; ISO
- Msh6 (mutS homolog 6): contributes to, IEA; ISO
- Msh3 (mutS homolog 3): contributes to, ISO

GO term: single guanine insertion binding
Binding to a double-stranded DNA region containing a single guanine insertion or a deletion that results in an unpaired guanine.
Identifier: GO:0032142
Parent terms: is a single base insertion or deletion binding
